Organism: Mus musculus
Source: RegNetwork

Targets (340):
Aard, Abl2, Acot4, Actr3, Adgrb3, Adss, Aff2, Aggf1, Ahctf1, AI646023, Aifm3, Als2cl, Ank2, Ankrd13c, Ap4e1, Aplp2, Appl1, Arhgap17, Arl5b, Arxes1, Asgr1, Asz1, Ate1, Atf2, Atg101,
Atl3, Axl, Bahcc1, Banf1, BC003266, BC026585, Bcorl1, Bivm, Blm, Btla, Caap1, Cachd1, Cask, Casz1, Cbfa2t2, Ccdc117, Ccdc178, Ccdc93, Cd207, Cd79b, Cdh10, Celf2, Cep152, Cfap263, Chd1l,
Chtop, Cimip2b, Clcn4, Cmas, Cmpk1, Cnot1, Cntfr, Cracd, Csnk1g2, Cxxc4, D030056L22Rik, Dapk2, Dbx2, Dcaf12, Dcx, Dele1, Deptor, Desi2, Dhx15, Dlgap1, Dnal1, Dot1l, Dtna, Dzip3, E130308A19Rik,
Ech1, Ednrb, Ehf, Eif2s2, Eif4g2, Eif5a2, Eif6, Elavl1, Eny2, Epha4, Esrrg, Etfbkmt, Fam219a, Fam234b, Fbxo38, Fbxw2, Fcsk, Ffar3, Flna, Foxj3, Ftdc1, Gad2, Galnt12, Garnl3, Gdnf,
Gipc1, Gm5111, Gosr1, Gosr2, Gpatch2l, Gpr101, Gpr21, Gria3, Grm3, Hesx1, Hipk1, Hjv, Hmbox1, Hnrnpa3, Hnrnpd, Hormad1, Hoxa5, Hsd3b1, Id1, Igf2bp1, Ino80d, Irak1, Ist1, Ivns1abp, Jazf1,
Kank1, Kcnd3, Kcnip4, Kctd15, Kdm2b, Kif13a, Kir3dl1, Klf4, Kpna6, Lactb, Leprotl1, Lin7a, Lipa, Loricrin, Lrrc15, Lsm10, Lsm11, Lyzl6, M6pr, Macrod2, Maff, Magee1, Mbl2, Mbtps1, Mea1,
Med1, Med13, Mepce, Mia2, Mif4gd, Mlf2, Mmp16, Mpdu1, Mplkip, Ms4a20, Ms4a6d, Mto1, Mtres1, Mxi1, Myh7b, Myo6, Myt1, Ncbp3, Nebl, Nf2, Nfat5, Nlgn1, Nme6, Nova1, Npas4,
Npr3, Nrp2, Nsd1, Ntpcr, Obi1, Odf2, Olfml1, Orc1, Otud4, Otud7b, Padi2, Pah, Pakap, Papolg, Pappa, Pcdh1, Pcgf5, Pde3b, Pds5b, Per1, Phf1, Phox2b, Pih1d1, Pitpnm2, Pknox1,
Plaur, Plin2, Plk2, Ppfibp2, Prnp, Prpf38a, Prpf40b, Prpf4b, Prr9, Prx, Psmd11, Psmd3, Psrc1, Ptgfrn, Ptpn14, Ptpra, Ptprk, Pum2, Purg, Qki, R3hdm1, Ramp3, Rarb, Rasip1, Rbm12b1,
Rbm33, Rbms1, Relb, Reln, Rfx4, Rfx7, Ripor2, Rlim, Rnf215, Rnf4, Robo1, Rprm, Rsrc2, Runx1t1, Rybp, Sap130, Saraf, Satb2, Sbspon, Schip1, Scn3b, Sdf2, Serpina11, Sesn2, Sf3b3,
Sh3gl2, Slamf1, Slbp, Slc10a3, Slc22a3, Slc25a14, Slc36a1, Slc38a5, Slc39a1, Slc44a1, Slc6a2, Slc8a1, Slco3a1, Slco6c1, Smad4, Snap23, Snx22, Sort1, Sp8, Spcs2, Spin1, Spr, St7, Stard7, Stat2,
Stc1, Strbp, Stx3, Sv2a, Synpr, Syt1, Sytl2, Taf9b, Tanc2, Tasp1, Taz, Tbc1d19, Tbk1, Tcf3, Tdrkh, Tex15, Tlcd5, Tmem115, Tmem120b, Tmem154, Tmem192, Tmem216, Tmem33, Tmem87b, Tmod1,
Tmod2, Tmt1b, Tnrc6b, Tomm34, Top1, Traf6, Trerf1, Trim2, Tsr1, Ttyh1, Tut7, Tyrp1, Ubc, Ube2d2a, Ubl3, Ubqln3, Ubr1, Unc45b, Usp24, Usp3, Vasn, Vps54, Vwf, Wnk3, Wtap,
Wtip, Xirp2, Yeats4, Ylpm1, Zbtb3, Zbtb5, Zfp2, Zfp275, Zfp367, Zfp532, Zfp553, Zfx, Zfyve1, Zmat3, Znrf3

Regulator: mmu-miR-146b-5p
